# Abnormal rectum morphology

Organism: Homo sapiens
Source: Human Phenotype Ontology gene annotations

An abnormaltiy of the rectum, the final segment of the large intestine that stores solid waste until it passes through the anus.

Genes with this phenotype in their diseases (5):
- NDUFB11 (NADH:ubiquinone oxidoreductase subunit B11): Microphthalmia with linear skin defects syndrome (ORPHA:2556, occasional)
- HCCS (holocytochrome c synthase): Microphthalmia with linear skin defects syndrome (ORPHA:2556, occasional)
- PIGV (phosphatidylinositol glycan anchor biosynthesis class V): hyperphosphatasia with impaired intellectual development syndrome 1 (OMIM:239300, 4/7)
- COX7B (cytochrome c oxidase subunit 7B): Microphthalmia with linear skin defects syndrome (ORPHA:2556, occasional)
- ALK (ALK receptor tyrosine kinase): Ganglioneuroma (ORPHA:251992, very rare)

Further genes annotated to more specific terms (141):
- BUD23 (BUD23 rRNA methyltransferase and ribosome maturation factor)
- DNAJC30 (DnaJ heat shock protein family (Hsp40) member C30)
- SPINT2 (serine peptidase inhibitor, Kunitz type 2)
- SEMA4A (semaphorin 4A)
- GSTM3 (glutathione S-transferase mu 3)
- DYM (dymeclin)
- CLCA4 (chloride channel accessory 4)
- COL5A1 (collagen type V alpha 1 chain)
- DDB1 (damage specific DNA binding protein 1)
- AMOTL1 (angiomotin like 1)
- GCLC (glutamate-cysteine ligase catalytic subunit)
- POLD1 (DNA polymerase delta 1, catalytic subunit)
- DOCK2 (dedicator of cytokinesis 2)
- METTL27 (methyltransferase like 27)
- NTHL1 (nth like DNA glycosylase 1)
- PTEN (phosphatase and tensin homolog)
- POLR1C (RNA polymerase I and III subunit C)
- VPS37D (VPS37D subunit of ESCRT-I)
- LMNA (lamin A/C)
- CDK8 (cyclin dependent kinase 8)
- SLC26A9 (solute carrier family 26 member 9)
- IL10RB (interleukin 10 receptor subunit beta)
- ZFX (zinc finger protein X-linked)
- SLC11A1 (solute carrier family 11 member 1)
- SALL1 (spalt like transcription factor 1)
- MIF (macrophage migration inhibitory factor)
- MED16 (mediator complex subunit 16)
- SDHB (succinate dehydrogenase complex iron sulfur subunit B)
- MUTYH (mutY DNA glycosylase)
- MDM2 (MDM2 proto-oncogene)
- SRP68 (signal recognition particle 68)
- ELN (elastin)
- DACT1 (dishevelled binding antagonist of beta catenin 1)
- BAZ1B (bromodomain adjacent to zinc finger domain 1B)
- TCOF1 (treacle ribosome biogenesis factor 1)
- COL1A1 (collagen type I alpha 1 chain)
- RAC2 (Rac family small GTPase 2)
- OTUD5 (OTU deubiquitinase 5)
- FKBP6 (FKBP prolyl isomerase family member 6 (inactive))
- GTF2IRD1 (GTF2I repeat domain containing 1)
- SLC9A3 (solute carrier family 9 member A3)
- KEAP1 (kelch like ECH associated protein 1)
- EFEMP1 (EGF-like fibulin extracellular matrix protein 1)
- SDHA (succinate dehydrogenase complex flavoprotein subunit A)
- SDHC (succinate dehydrogenase complex subunit C)
- PIK3CA (phosphatidylinositol-4,5-bisphosphate 3-kinase catalytic subunit alpha)
- CEACAM6 (CEA cell adhesion molecule 6)
- NPAT (nuclear protein, coactivator of histone transcription)
- MSH2 (mutS homolog 2)
- CLIP2 (CAP-Gly domain containing linker protein 2)
- EDNRA (endothelin receptor type A)
- LIMK1 (LIM domain kinase 1)
- KIT (KIT proto-oncogene, receptor tyrosine kinase)
- POLR1B (RNA polymerase I subunit B)
- PIGN (phosphatidylinositol glycan anchor biosynthesis class N)
- CCBE1 (collagen and calcium binding EGF domains 1)
- KIF7 (kinesin family member 7)
- PDGFRA (platelet derived growth factor receptor alpha)
- MSH6 (mutS homolog 6)
- AXIN2 (axin 2)
- TMEM270 (transmembrane protein 270)
- SERPINA1 (serpin family A member 1)
- MSH3 (mutS homolog 3)
- GTF2I (general transcription factor IIi)
- ITGB2 (integrin subunit beta 2)
- IGHM (immunoglobulin heavy constant mu)
- TP53 (tumor protein p53)
- CACHD1 (cache domain containing 1)
- TTC7A (tetratricopeptide repeat domain 7A)
- ENG (endoglin)
- PRMT7 (protein arginine methyltransferase 7)
- STAT3 (signal transducer and activator of transcription 3)
- ATM (ATM serine/threonine kinase)
- BMPR1A (bone morphogenetic protein receptor type 1A)
- RAD51C (RAD51 paralog C)
- SALL4 (spalt like transcription factor 4)
- NAA10 (N-alpha-acetyltransferase 10, NatA catalytic subunit)
- TCTN3 (tectonic family member 3)
- RNF43 (ring finger protein 43)
- CEACAM3 (CEA cell adhesion molecule 3)
- CYBB (cytochrome b-245 beta chain)
- GREM1 (gremlin 1, DAN family BMP antagonist)
- MLH1 (mutL homolog 1)
- NR6A1 (nuclear receptor subfamily 6 group A member 1)
- CYBA (cytochrome b-245 alpha chain)
- SMAD4 (SMAD family member 4)
- COL5A2 (collagen type V alpha 2 chain)
- TBL2 (transducin beta like 2)
- MLXIPL (MLX interacting protein like)
- HFE (homeostatic iron regulator)
- RPS6KA3 (ribosomal protein S6 kinase A3)
- PI4KA (phosphatidylinositol 4-kinase alpha)
- CHEK2 (checkpoint kinase 2)
- BCOR (BCL6 corepressor)
- LONP1 (lon peptidase 1, mitochondrial)
- JAK3 (Janus kinase 3)
- MID1 (midline 1)
- EPCAM (epithelial cell adhesion molecule)
- MKKS (MKKS centrosomal shuttling protein)
- POLE (DNA polymerase epsilon, catalytic subunit)
- RFC2 (replication factor C subunit 2)
- TGFBR2 (transforming growth factor beta receptor 2)
- KCNN4 (potassium calcium-activated channel subfamily N member 4)
- MYH11 (myosin heavy chain 11)
- ADAMTSL2 (ADAMTS like 2)
- NCF1 (neutrophil cytosolic factor 1)
- GTF2IRD2 (GTF2I repeat domain containing 2)
- EIF4H (eukaryotic translation initiation factor 4H)
- TGFB1 (transforming growth factor beta 1)
- RPS20 (ribosomal protein S20)
- PMS2 (PMS1 homolog 2, mismatch repair system component)
- FREM2 (FRAS1 related extracellular matrix 2)
- KRAS (KRas proto-oncogene, GTPase)
- TNXB (tenascin XB)
- UBR1 (ubiquitin protein ligase E3 component n-recognin 1)
- CILK1 (ciliogenesis associated kinase 1)
- POLR1D (RNA polymerase I and III subunit D)
- VANGL1 (VANGL planar cell polarity protein 1)
- DCTN4 (dynactin subunit 4)
- RNU12 (RNA, U12 small nuclear)
- HMOX1 (heme oxygenase 1)
- MNX1 (motor neuron and pancreas homeobox 1)
- PMS1 (PMS1 homolog 1, mismatch repair system component)
- PRKAR1A (protein kinase cAMP-dependent type I regulatory subunit alpha)
- ADAMTS2 (ADAM metallopeptidase with thrombospondin type 1 motif 2)
- CCNQ (cyclin Q)
- BRCA2 (BRCA2 DNA repair associated)
- LTBP4 (latent transforming growth factor beta binding protein 4)
- CDKN2A (cyclin dependent kinase inhibitor 2A)
- SLC6A14 (solute carrier family 6 member 14)
- INSR (insulin receptor)
- DICER1 (dicer 1, ribonuclease III)
- PDE11A (phosphodiesterase 11A)
- CFTR (CF transmembrane conductance regulator)
- STK11 (serine/threonine kinase 11)
- FCGR2A (Fc gamma receptor IIa)
- APC (APC regulator of Wnt signaling pathway)
- FREM1 (FRAS1 related extracellular matrix 1)
- RECQL4 (RecQ like helicase 4)
- STX1A (syntaxin 1A)
- NCF2 (neutrophil cytosolic factor 2)

Identifier: HP:0002034
Synonyms: Abnormality of the rectum; Anomaly of the rectum
Parent terms: is a Abnormal large intestine morphology; is a Anorectal anomaly
Child terms with annotated genes: Rectal prolapse (62); Rectal abscess (10); Rectal atresia (4); Megarectum (2); Hemorrhoids (1); Anorectal abscess (1); Rectal fistula (29); Neoplasm of the rectum (42); Rectal duplication (1)
